negative regulation of oocyte development
Bos taurus, Gene Ontology annotations

Any process that decreases the rate or extent of the process whose specific outcome is the progression of an oocyte over time, from initial commitment of the cell to its specific fate, to the fully functional differentiated cell.

Identifier: GO:0060283
Parent terms: is a negative regulation of cell development; is a regulation of oocyte development; is a negative regulation of reproductive process
Regulates: negatively regulates oocyte development
Aspect: biological process
Evidence codes: IEA electronic annotation

Genes annotated directly (1):
- IGF1 (insulin like growth factor 1): involved in, IEA
